Organism: Mus musculus
Source: CellMarker 2.0
Tissue: Ventral posterior hypothalamus (VPH)
Condition: normal

Marker genes (2):
- Agt (angiotensinogen): experiment (PMID 33119507)
- Aqp4 (aquaporin 4): experiment (PMID 33119507)

Cell type: Astrocyte, Ventral posterior hypothalamus (VPH)
Cell Ontology: CL:0000127
Papers: Cellular taxonomy and spatial organization of the murine ventral posterior hypothalamus. eLife 2020 (PMID 33119507)
